Alexander disease(DOID:4252)
Caenorhabditis elegans, WormEnrichr library Human Diseases from WormBase 2018

Set type: genes linked to a human disease

Genes (10):
ifc-1 ifb-2 ifa-3 ifa-4 ifc-2 ifa-1 ifb-1 ifd-2 ifd-1 mua-6
